myofibrillar myopathy 10
Drosophila melanogaster, Alliance of Genome Resources disease annotations

A myofibrillar myopathy characterized by onset of muscle pain, cramping, and exercise fatigue in the first or second decades of life that has material basis in homozygous or compound heterozygous mutation in the SVIL gene on chromosome 10p11.23.

Identifier: DOID:0112108
Synonyms: MFM10; SVIL-RELATED CONDITION
Parent terms: is a autosomal recessive disease; is a myofibrillar myopathy
Evidence codes: IEA electronic annotation

Associated genes (1):
- Svil (Supervillin): implicated via orthology, IEA based on SVIL (Hsa)
